Proteolysis general: inhibitor: peptidase inhibitor 16
Caenorhabditis elegans, WormCat

Genes (11):
- scl-21 (SCP domain-containing protein)
- scl-27 (SCP domain-containing protein)
- scl-24 (SCP domain-containing protein)
- C07A4.3 (SCP domain-containing protein)
- scl-25 (SCP domain-containing protein)
- C07A4.2 (SCP domain-containing protein)
- F57B7.2 (SCP domain-containing protein)
- D2062.1 (SCP domain-containing protein)
- scl-23 (SCP domain-containing protein)
- F58E2.5 (SCP domain-containing protein)
- scl-26 (SCP domain-containing protein)
